# USF1 (upstream transcription factor 1)

Organism: Homo sapiens
Source: LncTarD

Positively regulated targets (3):
- HAS2-AS1 (HAS2 antisense RNA 1): Malignant glioma, transcriptional regulation, cell invasion(+);cell migration(+);epithelial to mesenchymal transition(+); PMID 32776110
- LINC01048 (long independently transcribed non-coding RNA 1048): Skin squamous cell carcinoma, transcriptional regulation, cell proliferation(+);apoptosis process(+);Hippo signaling pathway(-); PMID 30931936
- ZFAS1 (ZNFX1 antisense RNA 1): Cholangiocarcinoma, transcriptional regulation, cell proliferation(+);cell invasion(+);cell migration(+);epithelial to mesenchymal transition(+); PMID 31565837
